Set: CALU1
Species: Homo sapiens
Database: Harmonizome dataset DepMap CRISPR Gene Dependency
Link: https://depmap.org/portal/cell_line/ACH-000511
Set type: cell line
Association: gene-cell line associations by sensitivity of cell line to gene knockdown
Measurement: relative cell proliferation

Genes (258):
PFKP, PUDP, OR13C9, TEX12, SERPINA10, TENT5B, H1-6, YBX3, PAFAH1B3, MAP2K3, OR4K17, CFAP221, DOCK5, ZNF483, ZNF558, RSU1, PCDH15, MMADHC, OR2B3, NHLRC4, ZNF260, CCSER2, TAS2R16, GPR141, OR5M10,
HINT1, BMAL1, NXNL2, ZNF563, MGRN1, ZNF707, WFDC1, CSNK2A1, TXNDC17, HUNK, ARHGEF12, CCL25, ZNF708, BCAR1, ZNF420, H2AP, RAF1, BCAP31, IDO1, PGP, TNS3, NCF1, CYB5D1, OR13C2, CNIH3,
FLNA, CNKSR3, FBXO42, MAGI1, CDH2, PDZRN4, PLA2G2E, PRAMEF4, ELAVL4, OXR1, HDHD5, ANXA8, PRKAR1A, ABCC12, PSME3IP1, FEM1C, TMEM192, SEPTIN9, CD8A, MELK, SLC6A15, MT1F, ELOVL1, CAPN3, RHOC,
CDC42BPA, APOBEC3B, SLC16A3, AIP, BSG, ACSM2B, SMR3A, ASCC1, TGIF2LX, HMGXB4, ARL1, DYRK3, NIPAL4, FKBP7, NKTR, CYFIP1, CCDC6, ZNF44, RSPH1, ZFR2, CATSPER4, NEUROG1, NOX1, SPTLC2, DACT1,
BMAL2, PADI4, CSRNP3, CRHBP, SEL1L2, IL23A, HK2, SPOP, PITPNC1, VPS36, ZNF234, DIPK1B, CRK, DNAJC21, OR5V1, KRTAP22-2, HDX, OR5H15, C6orf52, SP4, ZNF711, F2RL2, ZSCAN23, UACA, MICAL1,
PRAMEF14, MPHOSPH6, SLC8A1, PER1, ATAD5, ACSL4, ESD, ZNF486, CLHC1, LUM, ASB2, PLN, ELMO2, HTN3, NAV2, KCNE3, DDX19B, GALP, PTPN1, HFE, RBIS, ARHGEF2, MT3, ENGASE, NDRG1,
IL12RB2, SEPTIN3, MAGEB18, KRTAP3-3, YLPM1, CSN3, SFXN5, POTEF, SLC30A7, PCDHGC5, TNFSF18, TRAPPC2L, MOB3A, OR2A25, SYTL1, ZNF799, VSX2, PSG4, ZNF12, TRIO, RAPH1, CILP, TAS2R19, ODR4, CD1A,
CXCR1, ZNF850, OR5T3, UNG, CERS2, FAM111B, CEACAM3, LAMTOR1, GPR15LG, MYOF, OR10J1, ACTRT1, SESN2, DET1, MAPKAPK3, INVS, THOP1, RWDD3, BOLL, KIAA0408, NAP1L3, GADD45B, DOK7, KBTBD12, SYTL5,
EEA1, TLCD4, VCL, CCDC51, ZNF572, CTNNA1, PDIA5, PPP1CC, CEP70, TTPA, SIKE1, OR6C76, IQCF6, DCTN1, AKAP6, ZIC4, IL18, ZFX, CDC25B, MAP3K6, TBPL1, PSMF1, OR13C3, UGT1A7, ITPRID1,
ZNF114, FYCO1, SLC4A1, TGIF1, ALG5, TIPARP, AP1G1, DUSP18, TANGO2, NR4A2, YTHDF2, GH2, LGALSL, DDA1, CLEC18A, EIF5B, PDS5A, RBP7, CDKL3, LEPROT, MSANTD3, NUP188, MAN1C1, CD69, ZDHHC1,
ANXA8L1, OR2M4, DNAH2, ZNF14, LHFPL7, ILK, SLC16A4, ZKSCAN7
